# negative regulation of fatty acid oxidation

Organism: Arabidopsis thaliana
Source: Gene Ontology annotations
Aspect: biological process
Evidence codes: IMP mutant phenotype

Any process that stops, prevents, or reduces the frequency, rate or extent of fatty acid oxidation.

Genes annotated directly (1):
- CHL (chloroplastic lipocalin): involved in, IMP PMID:19674405

Further genes annotated to more specific terms (1):
- DAL1 (E3 Ubiquitin ligase family protein)

Identifier: GO:0046322
Synonyms: down regulation of fatty acid oxidation; down-regulation of fatty acid oxidation; downregulation of fatty acid oxidation
Parent terms: is a negative regulation of fatty acid metabolic process; is a regulation of fatty acid oxidation
Regulates: negatively regulates fatty acid oxidation
Child terms with annotated genes: negative regulation of fatty acid beta-oxidation (1)
